gastric disease
Homo sapiens, Harmonizome dataset GAD Gene-Disease Associations

disease cluster belonging to disease group other (Genetic Association Database)

Set type: disease
Association: gene-disease associations curated from genetic association studies
Measurement: genetic association by data aggregation from genome-wide association and other genetic association studies

Genes (12):
ALDH2 CYP2C19 CYP2E1 GSTM1 GSTP1 GSTT1 IL10 IL1B IL1RN ODC1 TLR4 TNF
